Organism: Homo sapiens
Source: Harmonizome dataset CCLE Cell Line Gene Expression Profiles
Set type: cell line
Association: gene-cell line associations by differential expression of gene across cell lines
Measurement: gene expression by microarray

High expression (493):
NEUROG3 RIMKLA PCSK2 GRP YTHDF2 CENPF GNB1 HMGN3 EMC10 COX7A2 DRC8 ANKRD6 RASSF6 LOC388780 WDTC1 PUM1 GADD45G CYP2E1 NPPA CRTAC1 LOC729296 HOXD11 ADI1 MICAL2 MARCHF6
NUF2 SPHKAP CEACAM5 SPAG16 ADCY2 CBX6 WSB2 CRHR1 DLL1 RIBC2 CPNE4 UBE2QL1 TMEM255B CFAP95 HOXD10 STIL SLC36A4 LFNG REV3L DNER KIAA0087 LOC100507353 KCNA1 ANKRD65 STPG1
TLE5 FANCL RGS17 FOXJ3 H2AZ2 TAL2 CNKSR3 FMO5 CNTD1 LOC401176 EFCC1 CHRM4 KHDRBS1 CEP85 TRAPPC3 HS3ST6 ZNF30 PNMA8B FRAS1 CIMAP3 PHIP ST6GAL2 IFT70B LRP4 DYDC1
CNTNAP5 COL9A1 PCSK1 ENOPH1 HOXD8 ICA1 PDIK1L OTP PABIR2 TPPP CRACDL SSTR1 B3GALT6 KIF14 KBTBD2 SPA17 SRSF7 SOX1 TPH1 MS4A8 AK9 UCN3 ASTN2 RNF183 JHY
CENPS HAGLR MORC2-AS1 CBFA2T2 KIRREL2 LOC440173 C1orf226 ATP9B GRIK3 KCNJ6 TOX STMN1 HDAC1 SALL3 ALMS1 STAG2 SYT1 NKAIN2 PACC1 CXXC4 VBP1 AGO1 KRTAP17-1 LOC100506289 LCA5
PHACTR4 PGAP1 GINS2 LOC148413 DMC1 COL22A1 TTK MMP26 SLFN13 LOC645321 LOC643733 BAALC SEZ6L SPATA6 C4orf54 HTR3A DYDC2 ASPM DPP10 AGO3 ELOVL4 PANK4 DLL3 SCGN RAP2A
SNCAIP EXTL3 CRY1 GDI1 B3GALT2 UBE2J2 PCDH8 SRSF4 WIF1 HP1BP3 SEC11C INTS7 LOC100506827 IGSF21 KLK12 MAPK10 SCN3A BARD1 ASCL1 RARS2 BTN1A1 STXBP5L ARL6IP1 RACGAP1 THOC2
CDKN2D ZNF684 CLXN HES5 SCG2 CACNA1A B3GAT1 RSPH1 REV1 CRISP2 SFTA3 ID2 PPM1N CIROZ MANEAL BTG3 STUM UPF3B ANOS1 FAM13A SEZ6 POU4F1 SLC68A1 CNMD HEPACAM2
WIPF3 LYRM2 EXO5 GALNTL5 RAPGEF5 ADIPOR1 EPB41 SVBP OR51E1 KCNA6 SMC1B CEACAM6 ADSS1 TRIM68 SELENOP SMPD3 KDF1 ZCCHC17 MTURN FAM221A FAM20B RIMBP2 MARCHF11 TRH PTPRN
PLEKHB1 KCNB2 SDF4 SDK1 SLC44A5 PROX1 KLHL27 MOV10L1 HS2ST1 TOP2A SCN2A ERFE ZNF367 GABRR1 HTATSF1 TMEM234 XPR1 HCN3 CA10 ZBTB8B SOX30 CKAP2 ATP4B PABPC5 MIAT
KIF5C LOC100506098 TMEM176B HOXD1 NALF1 XIAP GNGT1 CPE DNAJC10 FAM3B STYK1 PGBD5 TMEM108 CSTPP1 IQCC OR51E2 INSM1 SCG3 TMEM39B CHGA POMGNT1 CYP1A1 NLRP4 TMEM196 ADAMTSL2
NTSR2 MTMR9LP CEP72 ITGA9 MTRFR KLHL41 MAPK8IP1 LOC100507560 NDST4 SPMIP6 SLC25A14 UBE2D4 NASP TIPRL DISP3 MORN5 PEX5L PLXNA2 WDR49 SH3GL2 C5orf34 GPR19 CALCA CA6 SPATA33
C11orf58 TMEM176A CLIC6 NHS SMYD3 TXNDC16 TMEM181 GRM3 MCF2L2 SCGB2A1 KIF19 ELF3 ZFR2 DDC TMEM185A LHFPL1 DKFZP586I1420 ARL3 HES6 TP73 KLHL2 MAST2 ELAPOR1 LOC100505920 PRPH
MADD PIM3 SCGB3A1 EPC2 ELF2 RAD9B ZNF706 INO80E ZFP69B TBXT ENOX2 ACVR2A SLC37A1 PSMB2 GMEB1 RIPPLY3 COLCA1 CAMK2N2 TRIT1 ZNF397 ZNF664 NOS1AP ACRV1 MCTS1 VEZF1
RASL11B TPPP3 SYT17 LRRIQ3 INIP SRP9 FOXN4 EYA3 PRAC2 MSH2 ZSWIM5 NR0B2 GNAO1 UBE2T TUBA1A LCN15 SH3PXD2A CALCB CDHR3 CNTNAP2 GHRH TCERG1L DIRAS2 PON1 HMX2
CCHCR1 ZDHHC13 PAH SRPK3 ZFP69 NYAP2 INPPL1 KRT40 CIMIP2C CASP8AP2 NKX2-2 DNALI1 KCNH6 OSCP1 NUP42 CCDC126 KCNH7 SPATA16 NOL4 HNRNPH3 PCDHB3 HOXD13 ROBO1 RNF148 RIMS3
FBXO5 CADPS2 SLC35E2A LOC283731 CHGB RMI1 MFSD6 WDSUB1 SCN1A GNG3 FBXO36 RPS6KC1 SLC2A12 CNTN4 MAP9 CHD6 EFCAB6 CYB5R1 MACF1 CEP295 ERICH3 VPS37C FUT9 SLC25A33 HSBP1
NPTXR TRAPPC9 SYT14 PDZRN4 LOC81691 HNRNPD STXBP1 LOC441204 RHCE PRR18 DCLRE1A ASH1L TPD52 ST18 MYCL CKM NPTX1 FRY-AS1 CRH SOX6 KIRREL3 PARK7 ZIC3 LOC100652972 MED27
MYLIP OXGR1 PLA2G12A ZBED5 FBXO15 LOC100505501 CEP126 BTBD17 NEK2 KIAA0319 KCNK3 TLX1 ZNF334 RMST ZBTB33 FOXA2 GPC5 PCDH17 ENO1-AS1 ATP8A2 ZNF10 C1GALT1 LINC01816 BTBD8 TAGLN3
LEMD3 C14orf93 FLVCR1 RGS7 SP8 ZNF223 ILDR2 CDK1 SMAD9 HSDL1 CRISP3 MEIOC RNF32 AKIRIN2 HLTF ELAVL4 PAGE1 DPYSL4

Low expression (533):
ARL6IP5, PIGB, YIPF1, METTL6, MYBBP1A, NF1, FAM114A2, TBKBP1, GCKR, MAN2C1, ISLR, MAP2K5, KRTAP1-3, TVP23A, MAIP1, ETF1, P2RY1, EXOSC7, YTHDC2, WDR18, CDC23, PPP2CA, ADPGK, PEX5, GRPEL1,
LOC100505635, NDUFS7, NOP16, AGAP2, UNC45A, ALKBH5, LINC00226, LINC02877, MAP4, SPACA3, ZIC1, CMTR1, LYZL6, EN1, RAB24, G3BP1, VPS33B, TMEM175, AQR, TTC1, DPT, AQP4-AS1, DCDC1, ABCF3, DRG2,
CLINT1, AP4E1, LETM1, NT5C1A, SEC24A, CINP, RBM19, BAHD1, ATP5F1D, TERB2, BNIP1, ATP5MJ, DDX41, COPS2, ATPAF2, CELA2A, DRAM1, P4HA1, HARS1, LOC339807, ZC3H12D, PIGL, IMPDH2, C8orf58, TRIM41,
BTK, RPAP1, MIMS1, NDEL1, AMFR, TIGD6, TIMM22, C1QBP, SSR1, EMC7, RIOK2, ZZEF1, NOP10, TRAF3, PDCD6IP, HEMGN, HCRT, ORM1, VIT, SYT12, TAMM41, SLC25A35, LOC100132735, ASB7, LACTB,
PRKAR2A, ELAC2, PWWP3B, PER1, TRMT61A, METTL16, ABCD2, TBX20, MAT2B, ZCCHC9, HEATR1, PFDN1, PVT1, QARS, ACAA1, RPUSD3, SLC39A14, ZSCAN4, LSM11, L3HYPDH, TUBBP5, ABHD16B, UBXN8, UNC13C, RNMT,
RRP9, PTCD2, CDK7, HMGXB3, PIEZO1, FAM53C, PPM1J, RPL4, SLC35D1, NEUROG2, UBE3A, REEP4, LOC100507513, MIEF2, RACK1, KIF1C, NPM1, RMDN3, SEC13, CANX, MRPL46, TNNI1, PRSS35, EEF1D, FCRL1,
CLPX, ATG7, ETFA, AZU1, TRIP4, RAPSN, OGT, TMEM11, SNX1, PNLIP, LOC100507507, GPR156, AKAP7, ERGIC1, REDIC1, GJD2, TGIF2, NDUFAF1, CD163, SLC22A6, IK, MOS, USP25, PDE3A, C5orf47,
CSRNP1, RBM34, ADGRF4, SNAP23, HTN1, NDST3, ACTL9, TOGARAM2, ZDHHC3, MIXL1, PSMG4, MTFMT, IQCF2, LINC00324, SHOC1, CD36, AKNAD1, TMEM71, DRD5, SEC23A, PCDHA10, EDN3, ZNF677, PHF23, CD99,
USHBP1, FBXO22, LINC01963, MKNK2, TMOD3, NLRP3, ZYX, DNPH1, MED7, FHIP2B, MTMR10, MIDEAS, SPG21, MOBP, MS4A5, LRRC18, FCRLA, COL15A1, RPUSD2, XYLT2, PRRC1, TSR1, KCND1, SLC25A37, ZFP36L1,
HEXIM1, HK2, UGT2B4, UBR1, TRIM65, KLK5, CARNMT1, SERF2, HIGD2A, PRG3, CRTAP, BLOC1S6, LMAN2, MAPK9, SHF, YME1L1, MINDY2, CCN4, P2RY10, CTBP1-DT, NMD3, RFT1, ABHD14B, GRPEL2, STX18,
GALK2, EIF6, POU6F1, ZNF558, GYS1, IFRD2, FOXC2, UQCRC1, IL4R, LOC152225, DENND2C, STRN3, SOD3, ACTC1, AVEN, IQUB, TMEM198B, WHAMM, RPL22L1, PENK, LSM1, MRPL22, VAPA, CRYGC, CHMP1B,
XRCC4, DELE1, GBP1P1, SRA1, GSG1, SPAG7, ISM1, TMEM120A, FNDC9, VCPIP1, ZBTB47, PGM2, TSLIG3A, LEPROTL1, DIMT1, TENT2, GTPBP6, MTFP1, TEX264, HSPA4, C10orf62, EIF2AK4, GEMIN5, TM4SF18, FGA,
RAB9BP1, ZNRD2, LINC00029, WDR37, ERLIN2, UTP6, SCO1, TRHDE, MYO1F, FLII, SNHG29, MAP2K1, QDPR, CA13, IDUA, SPZ1, THEMIS, TMEM129, ANKRD34A, EHD1, PTPRC, NOTCH2, LSMEM2, ZNF383, ACAP1,
IL1R2, MARCO, LOC100130700, EIF2D, CLEC3A, CCDC185, MRPL44, CCDC102A, COX10, RNF123, ZNF346, MYL12B, FAF2, SNAPC5, POLG, WARS1, SRY, ITCH, EEF1AKMT3, MAP2K3, CLTB, ASB12, CLK3, SNHG8, GAK,
CHPT1, CPO, TDRD1, BTF3, NTPCR, TFB1M, IDH3A, SLC33A2, PPIL3, DNAJA2, KCNN1, HSPA9, SLC20A2, GLB1, ATP8B5P, EIF5, N4BP2L2-IT2, TNNC1, RPP14, ZNF217, PREX2, CSNK1A1, SCAMP2, ADAM5, TYR,
DKFZP434J0226, PLIN3, ZNF391, FAM99B, LINC01554, PFN1, SLC8A3, SLC24A1, TENT4B, HOOK3, INTS14, SLC25A3, TRAV34, SPINK4, HEATR3, PDE4A, RARS1, WWC2-AS2, SLC19A3, AMPD2, TM2D2, FAM174C, LOC283914, ARIH2, NBEAL2,
PARP3, ZC3H14, IL22RA2, MC3R, PTHLH, TMPRSS11E, OR1J4, DUSP3, CORIN, SAR1B, ANP32D, NIPA2, IFNK, RIPK2, CAMLG, TSHZ3, KCTD11, IL12A, TEX11, NME6, PCNX1, STIMATE, PRR30, FEZ2, LOC100505498,
PANK3, ACTL8, SORBS3, FGF14-IT1, RALGPS2, TEKT5, MED11, NLGN2, RNASE7, SHARPIN, OXSM, SPATA31F1, SMAD3, RETSAT, GNAL, SKIC8, CPNE8, PRDM8, TPCN2, ARHGAP6, PRELID1, PPP1R3A, LOC100505658, RNPEPL1, RGS10,
CIBAR1-DT, LAP3, CLUH, TNIP1, ABCA6, TRIM35, DCAF4, SLC26A4, INF2, EARS2, RABEP1, GPR135, MTMR14, ZNF581, COMT, CCDC140, IMP3, NLGN4Y, LINC00313, PLA2G1B, CLK4, BAP1, TSPYL3, MFAP3, UPK3A,
RTF1, SPEF2, ATP8B3, OR5K1, ZNF585B, UVSSA, GLS, BTF3P11, ARL10, DESI1, OXSR1, PTPN9, C9, PTPN21, MYBPC3, MOCS2, UBE2H, SHISA5, IGHV3-72, ANGPTL7, ITPKA, WRNIP1, FES, POFUT3, LOC100505564,
AQP10, CCL11, PCDHB13, RNF126P1, ATXN7L2, LARP4B, CETP, LINS1, MRPL27, UBAP1L, PYHIN1, SPAG17, JAGN1, KREMEN2, ZNF503-AS1, USP14, ANKRD1, FYCO1, H2BC3, SBSN, REST, LOC100505685, RBSN, ZCCHC24, INO80,
CSF2RA, DHX29, APRG1, SUCLG2, NOP14, NDST1, TBX18, CRTAM

Gene list: DMS153
disease: carcinoma; small cell lung cancer (lung primary) (Cell Line Ontology, CLO_0002796)
